# regulation of presynapse assembly (GO:1905606)

Organism: Homo sapiens
Source: miEAA, GO Annotations indirect mature

microRNAs (299):
hsa-miR-4279, hsa-miR-6778-5p, hsa-miR-132-3p, hsa-miR-298, hsa-miR-3065-3p, hsa-miR-203b-3p, hsa-miR-3911, hsa-miR-16-5p, hsa-miR-1276, hsa-miR-6870-5p, hsa-miR-6865-3p, hsa-miR-548az-3p, hsa-miR-3662, hsa-miR-574-5p, hsa-miR-6779-5p, hsa-miR-944, hsa-miR-3689d, hsa-miR-125a-3p, hsa-miR-548e-3p, hsa-miR-6847-3p, hsa-miR-504-3p, hsa-miR-1238-3p, hsa-miR-507, hsa-miR-522-3p, hsa-miR-4311,
hsa-miR-551b-5p, hsa-miR-3620-3p, hsa-miR-3161, hsa-miR-500a-5p, hsa-miR-548ar-5p, hsa-miR-4731-5p, hsa-miR-939-5p, hsa-miR-3177-5p, hsa-miR-603, hsa-miR-572, hsa-miR-34b-3p, hsa-miR-532-3p, hsa-miR-3153, hsa-miR-3924, hsa-miR-342-3p, hsa-miR-559, hsa-miR-324-3p, hsa-miR-1-3p, hsa-miR-4446-5p, hsa-miR-599, hsa-miR-6864-3p, hsa-miR-214-5p, hsa-miR-122-5p, hsa-miR-5696, hsa-miR-5589-5p,
hsa-miR-27a-3p, hsa-miR-548aq-3p, hsa-miR-5699-5p, hsa-miR-548p, hsa-miR-6502-3p, hsa-miR-211-3p, hsa-miR-3130-3p, hsa-miR-588, hsa-miR-7111-3p, hsa-let-7a-5p, hsa-miR-6798-5p, hsa-miR-509-5p, hsa-miR-1343-5p, hsa-miR-4768-3p, hsa-miR-3175, hsa-miR-4484, hsa-miR-17-5p, hsa-miR-6780a-3p, hsa-miR-1915-3p, hsa-miR-615-3p, hsa-miR-548ap-5p, hsa-miR-3689c, hsa-let-7g-3p, hsa-miR-219b-3p, hsa-miR-520c-3p,
hsa-miR-6850-3p, hsa-miR-548ae-3p, hsa-miR-98-5p, hsa-miR-6780a-5p, hsa-miR-1273h-5p, hsa-miR-3680-3p, hsa-miR-4723-5p, hsa-miR-34c-5p, hsa-miR-6893-5p, hsa-miR-6808-5p, hsa-miR-4786-5p, hsa-miR-3679-3p, hsa-miR-6763-5p, hsa-miR-4700-5p, hsa-miR-4667-5p, hsa-miR-18a-3p, hsa-miR-8089, hsa-miR-25-5p, hsa-miR-153-3p, hsa-miR-3672, hsa-miR-1203, hsa-miR-548w, hsa-miR-4468, hsa-miR-548ab, hsa-miR-4758-3p,
hsa-miR-147a, hsa-miR-3606-5p, hsa-miR-17-3p, hsa-miR-34a-5p, hsa-miR-1827, hsa-miR-3688-3p, hsa-miR-130a-3p, hsa-miR-5003-3p, hsa-miR-644a, hsa-miR-7158-3p, hsa-miR-548h-5p, hsa-miR-548aj-3p, hsa-miR-4495, hsa-miR-493-3p, hsa-miR-548j-3p, hsa-miR-6785-5p, hsa-miR-4698, hsa-miR-490-5p, hsa-miR-7703, hsa-miR-450b-5p, hsa-miR-590-3p, hsa-miR-548b-5p, hsa-miR-6838-5p, hsa-miR-548d-5p, hsa-miR-142-3p,
hsa-miR-484, hsa-miR-548x-3p, hsa-miR-4284, hsa-miR-539-5p, hsa-miR-181a-5p, hsa-miR-100-3p, hsa-miR-6073, hsa-miR-548am-5p, hsa-miR-6799-5p, hsa-miR-197-5p, hsa-miR-5001-3p, hsa-miR-4701-5p, hsa-miR-4467, hsa-miR-548i, hsa-miR-24-1-5p, hsa-miR-411-5p, hsa-miR-30b-3p, hsa-miR-3908, hsa-miR-325, hsa-miR-664b-3p, hsa-miR-1229-5p, hsa-miR-5197-5p, hsa-miR-4722-5p, hsa-miR-106b-5p, hsa-miR-491-5p,
hsa-miR-583, hsa-miR-5011-5p, hsa-miR-663b, hsa-miR-128-1-5p, hsa-miR-20a-5p, hsa-miR-7109-5p, hsa-miR-548as-5p, hsa-miR-224-3p, hsa-miR-548y, hsa-miR-106a-5p, hsa-miR-3941, hsa-miR-3126-5p, hsa-miR-15b-5p, hsa-miR-6504-3p, hsa-miR-3140-5p, hsa-miR-548c-5p, hsa-miR-7-5p, hsa-miR-548j-5p, hsa-let-7a-2-3p, hsa-miR-328-3p, hsa-miR-302d-5p, hsa-miR-658, hsa-miR-6081, hsa-miR-4728-5p, hsa-miR-329-3p,
hsa-miR-548am-3p, hsa-miR-6770-3p, hsa-miR-96-5p, hsa-miR-6825-5p, hsa-miR-497-5p, hsa-miR-557, hsa-miR-4325, hsa-miR-149-3p, hsa-miR-6794-5p, hsa-miR-24-3p, hsa-miR-6873-5p, hsa-miR-499b-3p, hsa-miR-302b-5p, hsa-miR-567, hsa-miR-215-5p, hsa-miR-545-5p, hsa-miR-548au-3p, hsa-miR-151a-5p, hsa-miR-222-3p, hsa-miR-5680, hsa-miR-548ad-5p, hsa-miR-3689a-3p, hsa-miR-6881-3p, hsa-miR-4667-3p, hsa-miR-320a-3p,
hsa-miR-3150a-3p, hsa-miR-15a-5p, hsa-miR-128-3p, hsa-miR-4727-5p, hsa-miR-424-5p, hsa-miR-765, hsa-miR-3689b-3p, hsa-miR-548ah-3p, hsa-miR-6514-3p, hsa-miR-6764-5p, hsa-miR-548ar-3p, hsa-miR-455-3p, hsa-miR-548bb-5p, hsa-miR-8485, hsa-miR-548o-3p, hsa-miR-6840-5p, hsa-miR-6883-5p, hsa-miR-548av-3p, hsa-miR-5582-3p, hsa-miR-218-5p, hsa-miR-5584-5p, hsa-miR-7111-5p, hsa-miR-628-3p, hsa-miR-509-3-5p, hsa-miR-4802-5p,
hsa-miR-548a-5p, hsa-miR-548ay-5p, hsa-miR-548ak, hsa-miR-3646, hsa-miR-548ad-3p, hsa-miR-362-3p, hsa-miR-5698, hsa-miR-302f, hsa-miR-5193, hsa-miR-6790-5p, hsa-miR-6768-5p, hsa-miR-7108-5p, hsa-miR-1233-5p, hsa-miR-6811-3p, hsa-miR-424-3p, hsa-miR-3659, hsa-miR-297, hsa-miR-190a-3p, hsa-miR-548a-3p, hsa-let-7d-5p, hsa-miR-195-5p, hsa-miR-6514-5p, hsa-miR-1237-3p, hsa-miR-548ae-5p, hsa-miR-6733-5p,
hsa-miR-670-3p, hsa-miR-8064, hsa-miR-144-3p, hsa-miR-579-3p, hsa-miR-4668-5p, hsa-miR-940, hsa-miR-6739-5p, hsa-miR-6738-3p, hsa-miR-7845-5p, hsa-miR-210-3p, hsa-miR-548au-5p, hsa-miR-103a-3p, hsa-miR-4418, hsa-miR-935, hsa-miR-5093, hsa-miR-767-5p, hsa-miR-4307, hsa-miR-3120-3p, hsa-miR-4669, hsa-miR-548f-3p, hsa-miR-6851-5p, hsa-miR-548o-5p, hsa-miR-4649-3p, hsa-miR-335-5p, hsa-miR-7106-5p,
hsa-miR-744-5p, hsa-miR-192-5p, hsa-miR-7977, hsa-miR-3189-5p, hsa-miR-6793-3p, hsa-miR-499a-3p, hsa-miR-101-3p, hsa-miR-6867-5p, hsa-miR-6765-3p, hsa-miR-4716-3p, hsa-miR-4470, hsa-miR-196a-5p, hsa-miR-3150b-3p, hsa-miR-1913, hsa-miR-548aq-5p, hsa-miR-26b-5p, hsa-miR-664a-3p, hsa-miR-4784, hsa-miR-4709-3p, hsa-miR-6875-5p, hsa-miR-3132, hsa-miR-4658, hsa-miR-423-3p, hsa-miR-1260b
